phenylacetaldehyde dehydrogenase (NAD+) activity
Homo sapiens, Gene Ontology annotations

Catalysis of the reaction: 2-phenylacetaldehyde + H2O + NAD+ = 2-phenylacetate + 2 H+ + NADH.

Identifier: GO:0008957
Parent terms: is a aldehyde dehydrogenase (NAD+) activity
Aspect: molecular function
Evidence codes: ISS sequence or structural similarity

Genes annotated directly (1):
- ALDH2 (aldehyde dehydrogenase 2 family member): enables, ISS
